dilated cardiomyopathy 3B
Mus musculus, Alliance of Genome Resources disease annotations

A dilated cardiomyopathy that has material basis in mutation in the dystrophin (DMD) gene encoding dystrophin on chromosome Xp21.

Identifier: DOID:0110461
Synonyms: CARDIOMYOPATHY, DILATED, X-LINKED; CMD3B; DMD-associated dilated cardiomyopathy; DMD-related dilated cardiomyopathy; XLCM; X-LINKED CARDIOMYOPATHIES
Parent terms: is a X-linked monogenic disease; is a dilated cardiomyopathy
Evidence codes: IEA electronic annotation; TAS traceable author statement

Associated genes (2):
- Dmd (dystrophin, muscular dystrophy): implicated via orthology, IEA based on DMD (Hsa)
- Xlch: implicated, TAS (Xlch) PMID:18424640
